GO term: establishment of epithelial cell polarity
Species: Caenorhabditis elegans
Database: Gene Ontology annotations
Description: The specification and formation of anisotropic intracellular organization of an epithelial cell.
Identifier: GO:0090162
Parent terms: is a establishment of cell polarity
Aspect: biological process
Evidence codes: IEA electronic annotation

Genes annotated directly (2):
- dyf-19 (Fas-binding factor 1 C-terminal domain-containing protein): involved in, IEA
- F07C6.4 (Cytohesin Ubiquitin Protein Inducing domain-containing protein;FERM domain-containing protein): involved in, IEA
